# GO0001833 inner cell mass cell proliferation

Organism: Homo sapiens
Source: miEAA, miRWalk GO mature

microRNAs (26):
hsa-let-7b-5p, hsa-let-7c-5p, hsa-miR-122-5p, hsa-miR-1245a, hsa-miR-1260b, hsa-miR-128-3p, hsa-miR-146a-5p, hsa-miR-152-3p, hsa-miR-186-5p, hsa-miR-18a-3p, hsa-miR-192-5p, hsa-miR-2110, hsa-miR-215-5p, hsa-miR-221-3p, hsa-miR-26b-5p, hsa-miR-296-3p, hsa-miR-320a-3p, hsa-miR-324-3p, hsa-miR-335-5p, hsa-miR-455-3p, hsa-miR-484, hsa-miR-590-3p, hsa-miR-7-5p, hsa-miR-877-3p, hsa-miR-92a-3p,
hsa-miR-93-5p
